Organism: Mus musculus
Source: Gene Ontology annotations
Aspect: biological process
Evidence codes: IEA electronic annotation; IGI genetic interaction; IMP mutant phenotype; ISO sequence orthology

Genes annotated directly (6):
- Ada (adenosine deaminase): acts upstream of or within, IGI with Adora3 (negatively regulates mucus secretion) PMID:15240734; IMP (negatively regulates mucus secretion) PMID:15240734; IGI with Adora1 (negatively regulates mucus secretion) PMID:15630442; IMP (negatively regulates mucus secretion) PMID:15630442
- Adora1 (adenosine A1 receptor): acts upstream of or within, IGI with Ada (negatively regulates mucus secretion) PMID:15630442
- Ptger1 (prostaglandin E receptor 1 (subtype EP1)): involved in, ISO; IEA
- Ptger2 (prostaglandin E receptor 2 (subtype EP2)): involved in, ISO; IEA
- Ptger3 (prostaglandin E receptor 3 (subtype EP3)): involved in, ISO
- Ptger4 (prostaglandin E receptor 4 (subtype EP4)): involved in, ISO

GO term: negative regulation of mucus secretion
Any process that stops, prevents, or reduces the frequency, rate or extent of the regulated release of mucus from a cell or a tissue.
Identifier: GO:0070256
Synonyms: negative regulation of mucus production
Parent terms: is a negative regulation of secretion; is a negative regulation of multicellular organismal process; is a regulation of mucus secretion
Regulates: negatively regulates mucus secretion
